Organism: Homo sapiens
Source: HGNC gene groups

Members (3):
- SLX1A (structure-specific endonuclease subunit SLX1A)
- ANKLE1 (ankyrin repeat and LEM domain containing 1)
- SLX1B (structure-specific endonuclease subunit SLX1B)

Gene group: GIY-YIG endonuclease domain containing (GIYD)
References: PMID:16646971.
Identifier: HGNC group 2130
